# Progenitor cells, Fat

Organism: Mus musculus
Source: singleCellBase
Tissue: Fat

Markers, PMID 30283141 (2):
- Cd34 (CD34 antigen)
- Pdgfra (platelet derived growth factor receptor, alpha polypeptide)

Subtypes: Mesenchymal progenitors
Papers: Single-cell transcriptomics of 20 Mouse organs creates a Tabula Muris
